Disease: Charcot-Marie-Tooth disease axonal type 2U
Species: Homo sapiens
Database: Alliance of Genome Resources disease annotations
Description: A Charcot-Marie-Tooth disease type 2 that has material basis in heterozygous mutation in the MARS gene on chromosome 12q13.
Identifier: DOID:0110173
Synonyms: autosomal dominant axonal Charcot-Marie-Tooth disease type 2U; autosomal dominant Charcot-Marie-Tooth disease type 2U; CHARCOT-MARIE-TOOTH NEUROPATHY, TYPE 2U; CMT2U
Parent terms: is a Charcot-Marie-Tooth disease type 2; is a autosomal dominant disease
Evidence codes: IAGP association of genotype and phenotype; IEA electronic annotation

Associated genes (1):
- MARS1 (methionyl-tRNA synthetase 1): implicated, IAGP | implicated via orthology, IEA based on MES1 (Sce)
